chemical compound accumulation: increased (dCTP)
Saccharomyces cerevisiae S288C, Saccharomyces Genome Database phenotype annotations

Parent terms: is a chemical compound accumulation: increased

Genes whose perturbation gives this phenotype (3):
- SAM1 (methionine adenosyltransferase SAM1): null, homozygous diploid, 1.27‐fold increase in the levels of dCTP relative to wt cells PMID:38961653
- SAM2 (methionine adenosyltransferase SAM2): null, homozygous diploid, 1.23‐fold increase in the levels of dCTP relative to wt cells PMID:38961653
- CDC48 (AAA family ATPase CDC48): conditional, classical genetics, 2.7-fold increase in dCTP relative to wt PMID:36761826
